Organism: Xenopus laevis
Source: Gene Ontology annotations
Aspect: biological process
Evidence codes: IEA electronic annotation; ISS sequence or structural similarity

Genes annotated directly (3):
- rtel1.L (regulator of telomere elongation helicase 1 L homeolog): acts upstream of or within, IEA
- terf2ip.L (TERF2 interacting protein L homeolog): acts upstream of or within, ISS
- chek1.S (checkpoint kinase 1 S homeolog): acts upstream of or within, ISS

Further genes annotated to more specific terms (15):
- hdgfl2.L (HDGF like 2 L homeolog)
- plk1.S (polo like kinase 1 S homeolog)
- skp2.L (S-phase kinase-associated protein 2, E3 ubiquitin protein ligase L homeolog)
- polq.L (polymerase (DNA directed), theta L homeolog)
- parp1.L (poly(ADP-ribose) polymerase 1 L homeolog)
- prmt1.L (protein arginine methyltransferase 1 L homeolog)
- rnf126.L (ring finger protein 126 L homeolog)
- rnf8.L (ring finger protein 8, E3 ubiquitin protein ligase L homeolog)
- fignl1.L (fidgetin-like 1 L homeolog)
- prmt1.S (protein arginine methyltransferase 1 S homeolog)
- rnf8.S (ring finger protein 8, E3 ubiquitin protein ligase S homeolog)
- rnf126.S (ring finger protein 126 S homeolog)
- tp53bp1.L (tumor protein p53 binding protein 1 L homeolog)
- parpbp.L (PARP1 binding protein L homeolog)
- helb.L (helicase (DNA) B L homeolog)

GO term: regulation of double-strand break repair via homologous recombination
Any process that modulates the frequency, rate or extent of the error-free repair of a double-strand break in DNA in which the broken DNA molecule is repaired using homologous sequences.
Identifier: GO:0010569
Parent terms: is a regulation of DNA recombination; is a regulation of double-strand break repair
Regulates: regulates double-strand break repair via homologous recombination
Child terms with annotated genes: positive regulation of double-strand break repair via homologous recombination (9); negative regulation of double-strand break repair via homologous recombination (6)
